De Sanctis-Cacchione syndrome
Danio rerio, Alliance of Genome Resources disease annotations

A xeroderma pigmentosum characterized by xeroderma pigmentosum, short stature, intellectual disabilities, and progressive neurologic degeneration.

Identifier: DOID:0112158
Synonyms: Desanctis-Cacchione Syndrome; xeroderma pigmentosum, mental deficiency, dwarfism, and gonadal hypoplasia; xeroderma pigmentosum with neurologic manifestation; xerodermic idiocy of de Sanctis and Cacchione
Parent terms: is a xeroderma pigmentosum; is a intellectual disability; is a hypogonadism; is a Dwarfism
Evidence codes: IEA electronic annotation

Associated genes (1):
- ercc6 (ERCC excision repair 6, chromatin remodeling factor): implicated via orthology, IEA based on ERCC6 (Hsa)
